# Rarely/never worked with pesticides 22614 0

Organism: Homo sapiens
Source: Enrichr library UK Biobank GWAS v1
Set type: genes mapped to variants associated with a trait
Resource: https://www.ukbiobank.ac.uk/tag/gwas/

Genes (544):
AADACL2 AADAT AASDHPPT ABAT ABCA13 ACAA1 ACO1 ACSM1 ACSM6 ACTRT1 ACTRT2 ACVR2A ADAMTSL1 ADCY8 ADGRD1 ADGRG5 ADGRL4 AGO2 AGR3 AHR AIM2 AIRIM AKAP7 ALDH1B1 ALG6
ANKDD1B ANKRD12 ANKRD18A ANKRD6 ANOS1 ANP32A ANP32B AOAH APBB1IP APC APOO APP ARHGAP4 ARHGAP6 ARHGEF10 ARHGEF15 ARHGEF28 ARID1B ARSB ASPH ATG12 ATP10B ATP4A ATRN AUTS2
BACH1 BAZ2B BCKDHB BCL11B BCL2A1 BCR BFSP2 BHLHE22 BMAL1 BMP2 BNC2 BNIP3L BOD1L1 BRINP1 C10orf71 C11orf40 C12orf75 C1orf198 C21orf91 C3orf80 C8orf17 C9orf43 CAAP1 CABLES1 CACNA1B
CADM2 CADPS2 CALN1 CAMTA1 CAPN2 CARD11 CCDC167 CCDC170 CCDC186 CCDC88C CCER1 CCL8 CCSER1 CD177 CDH12 CDH18 CDH2 CDH7 CDH9 CDHR3 CDIN1 CDK15 CDR2 CELF2 CHD1
CHD7 CHRM3 CHST11 CHST2 CLDN11 CLHC1 CLSTN2 CMPK2 CNIH3 CNTNAP5 COL13A1 COL28A1 COX16 COX7C COXFA4 CPA6 CPEB2 CPPED1 CPQ CRISPLD2 CRTC1 CSGALNACT1 CSMD1 CSMD3 CSTF2T
CT83 CTNNA2 CTSO CWF19L2 CYP2U1 DAOA DBX2 DCC DCLK2 DCN DENND1A DHX35 DHX57 DIAPH2 DIP2B DIPK2A DIPK2B DKK2 DLGAP2 DMXL1 DPF3 DPT DPY19L3 DR1 DRC8
DRD1 DSC3 DUSP26 EDAR EEF1AKMT1 EFNA5 EGR2 EHHADH EIF4E3 ELAVL1 ELK4 ELOVL7 ENOX1 EPB41L4A EPHX4 EXD3 EYS FAM133A FAM180A FANCL FAT3 FBN3 FBXL17 FBXL3 FEV
FGF5 FHIT FKBP1C FLNB FLRT3 FLT3 FNDC3B FOXF1 FOXO3 FOXO6 FRMD6 GABBR2 GABRB3 GAK GALNT10 GALR2 GCC2 GLP1R GOLGA5 GPIHBP1 GPR108 GPR75-ASB3 GPRIN3 GRID1 GRIK2
GRM7 GSDMC GUCY1A2 GUCY2F H1-1 H3-3B HAAO HERPUD2 HHAT HPCA HRH4 HS3ST4 HS3ST5 HS6ST3 HSPA13 HSPA4 HTR1A HTR1F HTT ID2 ID4 IFT43 IGF1R IKZF1 IKZF2
IL12B IL17A IL1RAPL1 IL23R IMPG1 INA IP6K1 IPCEF1 IQGAP2 IRF2BP2 IRS1 IRX1 IRX6 KAZN KCNAB1 KCNE4 KCNIP4 KCNQ3 KCNV1 KDM4B KDM4C KIAA1217 KIF2B KIF5C KLF5
KLHL20 KLHL3 KRIT1 KRTAP19-8 KXD1 LAMA2 LDB2 LHFPL3 LIG4 LINC01098 LINC01561 LINC02911 LINC02914 LIPN LONRF1 LRBA LRRC4C LRRC7 LRRTM4 LSAMP LUZP2 LYST LZTS1 MAGED1 MAGI1
MAGI2 MALSU1 MAMDC2 MAML3 MANSC1 MATN1 MATN2 MCTP1 MCTP2 MDGA2 MEIS1 MFGE8 MGAT4A MID1 MID1IP1 MIR9-1HG MN1 MOCS1 MON2 MPHOSPH6 MRM1 MROH2B MSI2 MTSS1 MTUS2
MUCL1 MYBPC1 MYL12B MYMK MYO3B MYRIP MZT1 NAA11 NAALADL2 NALF1 NANOGNB NAP1L3 NCAM1 NCAM2 NCOR1 NCSTN NDN NDUFA10 NDUFS4 NELL1 NFS1 NHLH2 NIPA2 NME8 NRP2
NRXN1 NSMCE2 NTRK2 NUDT3 NUDT7 NUP153 NUPR2 OFCC1 OLFM1 OR2M2 OR5AU1 ORC5 OSMR OSTF1 OTOL1 PABPC4L PABPC5 PAX5 PAX8 PAXIP1 PBX1 PCDH15 PCDH9 PCED1B PCNT
PCSK6 PDE11A PDE4D PDZD2 PDZRN4 PGAP4 PGBD5 PGGT1B PIK3C3 PIK3R1 PKN2 PLEKHB1 POM121L12 POTEJ POU5F1B PPP1R2 PPP4R2 PPP6R3 PRB4 PRELID2 PRKG2 PRKN PRR5-ARHGAP8 PRRC2B PRSS1
PSD3 PTCH1 PTDSS2 PTEN PTHLH PTPN14 PXDNL RAB28 RABGAP1L RADIL RALY RAPGEF2 RBFOX2 RBMX RCAN1 RCHY1 RERGL RFC4 RFX3 RGS12 RIT2 RNF111 RNF128 RNF144B ROBO1
RPS12 RPS29 RXRA RXRG RYR2 SAMD4A SAMD5 SASH1 SBF1 SCAPER SDC2 SDHAF2 SDIM1 SDK1 SDR16C5 SDR9C7 SDS SEC24B SENP7 SERPINB7 SERPINE2 SERTAD2 SETBP1 SFRP2 SGCD
SH3TC2 SHISAL1 SI SLC10A2 SLC22A3 SLC24A3 SLC35B3 SLC6A19 SLCO5A1 SLITRK1 SLITRK6 SMARCAD1 SMIM30 SNTA1 SNX19 SORCS1 SORCS3 SOX11 SOX2 SP140 SPAG17 SPCS3 SPEF2 SPMIP2 SPRED1
SPTSSA SPTSSB SRRM4 SSBP2 SSX2IP STC2 STK39 STPG2 SUCLG1 SUCLG2 SUGCT SUPT3H SVEP1 SWI5 SYF2 SYNE2 SZRD1 TACR1 TAFA2 TAFA5 TARS1 TAS2R8 TBC1D14 TBC1D5 TBC1D9B
TBX22 TCL1B TECRL TENM1 TENM3 TENM4 TEX47 TFAP2A TFPI THSD7B TLE1 TLE4 TMEM220 TMEM26 TMEM273 TMTC2 TNRC6A TNRC6C TPD52 TPMT TRAPPC11 TRIB1 TRIML2 TRPC4 TRPM2
TSEN2 TSHZ1 TSN TSPYL5 TUBA3C TYR UBE2E1 UBE2E2 UBE2K UBIAD1 UBTD2 UGT8 UNC5D USP25 USP9X UTP11 VAPB VOPP1 VWF VXN WDR27 WDR49 WDR86 WNT7B XKR9
YES1 YPEL5 YTHDF3 ZBTB20 ZC3H12A ZCWPW2 ZFHX3 ZFPM2 ZFYVE28 ZKSCAN2 ZNF322 ZNF37A ZNF608 ZNF621 ZNF660 ZNF777 ZPLD1 ZSWIM6 ZWINT
